# 3'-UTR-mediated mRNA destabilization

Organism: Homo sapiens
Source: miEAA, miRPathDB GO Biological process mature

microRNAs (4):
- hsa-miR-1277-5p
- hsa-miR-182-5p
- hsa-miR-27a-3p
- hsa-miR-27b-3p
